RNA polymerase complex
Caenorhabditis elegans, Gene Ontology annotations

Any complex that possesses RNA polymerase activity; generally comprises a catalytic subunit and one or more additional subunits.

Identifier: GO:0030880
Synonyms: multisubunit RNA polymerase
Parent terms: is a transferase complex, transferring phosphorus-containing groups; is a intracellular protein-containing complex
Child terms with annotated genes: DNA-directed RNA polymerase complex (76); RNA-directed RNA polymerase complex (7)
Aspect: cellular component
Evidence codes: EXP inferred from experiment; IEA electronic annotation

Genes annotated directly (4):
- M106.7 (DNA-directed RNA polymerase III subunit RPC9): part of, IEA
- rpb-4 (RNA polymerase Rpb4/RPC9 core domain-containing protein): part of, IEA
- gld-3 (Defective in germ line development protein 3): part of, EXP PMID:26124149
- gld-2 (Poly(A) RNA polymerase gld-2;polynucleotide adenylyltransferase): part of, EXP PMID:26124149

Further genes annotated to more specific terms (79):
- ama-1 (DNA-directed RNA polymerase II subunit RPB1)
- B0336.13 (Transcription initiation factor IIA small chain homolog)
- cdc-73 (Cell division cycle protein 73)
- cdk-7 (Cyclin-dependent kinase 7)
- ctr-9 (RNA polymerase-associated protein CTR9)
- cyh-1 (Cyclin-H)
- div-1 (DNA polymerase alpha subunit B)
- ego-1 (RNA-directed RNA polymerase)
- F02E9.10 (WD_REPEATS_REGION domain-containing protein)
- F10E9.4 (uncharacterized protein)
- F26E4.4 (DNA-directed RNA polymerase III subunit RPC4)
- gtf-2A2 (Transcription initiation factor IIA subunit 2)
- gtf-2E1 (HTH TFE/IIEalpha-type domain-containing protein)
- gtf-2E2 (Transcription initiation factor IIE subunit beta)
- gtf-2F1 (Transcription initiation factor IIF subunit alpha)
- gtf-2F2 (General transcription factor IIF subunit 2)
- gtf-2H1 (BSD domain-containing protein)
- gtf-2H2C (General transcription factor IIH subunit 2)
- gtf-2H3 (General transcription factor IIH subunit 3)
- gtf-2H4 (General transcription factor IIH subunit 4)
- gtf-2H5 (General transcription and DNA repair factor IIH subunit TFB5)
- leo-1 (RNA polymerase-associated protein LEO1)
- let-611 (DNA-directed RNA polymerase III subunit RPC3)
- mnat-1 (CDK-activating kinase assembly factor MAT1)
- pafo-1 (RNA polymerase II-associated factor 1 homolog)
- pqn-51 (Prion-like-(Q/N-rich)-domain-bearing protein)
- pri-1 (DNA primase small subunit)
- pri-2 (DNA primase large subunit)
- rpac-19 (putative DNA-directed RNA polymerases I and III subunit RPAC2)
- rpac-40 (DNA-directed RNA polymerases I and III subunit RPAC1)
- rpb-10 (DNA-directed RNA polymerases I, II, and III subunit RPABC5)
- rpb-11 (putative DNA-directed RNA polymerase II subunit RPB11)
- rpb-12 (DNA-directed RNA polymerases I, II, and III subunit RPABC4)
- rpb-2 (DNA-directed RNA polymerase II subunit RPB2)
- rpb-3 (DNA-directed RNA polymerase RpoA/D/Rpb3-type domain-containing protein)
- rpb-5 (DNA-directed RNA polymerases I, II, and III subunit RPABC1)
- rpb-6 (putative DNA-directed RNA polymerases I, II, and III subunit RPABC2)
- rpb-7 (DNA-directed RNA polymerase II subunit RPB7)
- rpb-8 (putative DNA-directed RNA polymerases I, II, and III subunit RPABC3)
- rpb-9 (DNA-directed RNA polymerase II subunit rpb-9)
- rpc-1 (DNA-directed RNA polymerase subunit)
- rpc-11 (DNA-directed RNA polymerase subunit;TFIIS-type domain-containing protein)
- rpc-2 (DNA-directed RNA polymerase subunit beta)
- rpc-25 (DNA-directed RNA polymerase III subunit RPC8)
- rpoa-1 (DNA-directed RNA polymerase I subunit RPA1;DNA-directed RNA polymerase subunit)
- rpoa-12 (DNA-directed RNA polymerase subunit)
- rpoa-2 (DNA-directed RNA polymerase I subunit RPA2 homolog)
- rpoa-49 (RNA polymerase I associated factor, A49-like protein)
- rpom-1 (DNA-directed RNA polymerase)
- rrf-2 (RNA-directed RNA polymerase)
- rrf-3 (RNA-directed RNA polymerase)
- rtfo-1 (RNA polymerase-associated protein RTF1 homolog)
- sosi-1 (DNA2/NAM7 helicase helicase domain-containing protein)
- T24C4.5 (DNA primase)
- taf-1 (Bromo domain-containing protein;Transcription initiation factor TFIID subunit 1)
- taf-10 (Transcription initiation factor TFIID subunit 10)
- taf-11.1 (Transcription initiation factor TFIID subunit 11)
- taf-11.2 (Transcription initiation factor TFIID subunit 11)
- taf-11.3 (Transcription initiation factor TFIID subunit 11)
- taf-12 (Transcription initiation factor TFIID subunit 12)
- taf-13 (Transcription initiation factor TFIID subunit 13)
- taf-2 (Transcription initiation factor TFIID subunit 2)
- taf-3 (PHD-type domain-containing protein)
- taf-4 (Transcription initiation factor TFIID subunit 4)
- taf-5 (Transcription initiation factor TFIID subunit 5)
- taf-6.1 (TAF (TBP-associated transcription factor) family;TAF6 C-terminal HEAT repeat domain-containing protein;Transcription initiation factor TFIID subunit 6)
- taf-6.2 (TAF6 C-terminal HEAT repeat domain-containing protein)
- taf-7.1 (TAFII55 protein conserved region domain-containing protein)
- taf-7.2 (TAFII55 protein conserved region domain-containing protein)
- taf-8 (Transcription initiation factor TFIID subunit 8)
- taf-9 (Transcription initiation factor TFIID subunit 9)
- tbp-1 (TATA-box-binding protein)
- twnk-1 (SF4 helicase domain-containing protein)
- W06E11.1 (RNB domain-containing protein)
- W09C3.4 (putative DNA-directed RNA polymerase III subunit RPC6)
- xpb-1 (General transcription and DNA repair factor IIH helicase/translocase subunit XPB)
- Y47G6A.9 (DNA-directed RNA polymerase III subunit)
- Y54E2A.8 (Bromodomain associated domain-containing protein;Coiled-coil domain-containing protein 137)
- znfx-1 (NFX1-type zinc finger-containing protein 1 homolog)
